GO0000118 histone deacetylase complex
Mus musculus, miEAA, miRWalk GO mature

microRNAs (25):
mmu-let-7b-5p, mmu-mir-10a, mmu-miR-10a-5p, mmu-miR-133a-3p, mmu-miR-136-5p, mmu-miR-140-5p, mmu-miR-149-5p, mmu-miR-17-5p, mmu-miR-1a-3p, mmu-miR-206-3p, mmu-miR-223-3p, mmu-miR-26a-5p, mmu-miR-297a-5p, mmu-miR-29b-3p, mmu-miR-301b-3p, mmu-miR-324-3p, mmu-miR-33-5p, mmu-miR-340-5p, mmu-miR-346-5p, mmu-miR-34b-5p, mmu-miR-362-5p, mmu-miR-541-5p, mmu-miR-758-3p, mmu-miR-7b-5p, mmu-miR-9-5p
